Organism: Xenopus tropicalis
Source: Alliance of Genome Resources disease annotations
Evidence codes: IEA electronic annotation

Associated genes (1):
- foxg1 (forkhead box G1): implicated via orthology, IEA based on FOXG1 (Hsa), Foxg1 (Mmu)

Disease: congenital variant of Rett syndrome
A pervasive developmental disorder characterized by microcephaly, developmental delay, severe cognitive disabilities, early-onset dyskinesia and hyperkinetic movements, stereotypies, epilepsy, and cerebral malformation that has material basis in heterozygous mutation in the FOXG1 gene on chromosome 14q13, encoding forkhead box protein G1.
Identifier: DOID:0070657
Synonyms: atypical Rett syndrome; FOXG1 DISORDER; FOXG1-RELATED CONDITION; FOXG1-RELATED DISORDERS; FOXG1 syndrome; Rett syndrome, congenital variant
Parent terms: is a autosomal dominant disease; is a pervasive developmental disorder; is a Rett syndrome
